Set: MP_ABNORMAL_URINE_PROSTAGLANDIN_LEVEL
Species: Mus musculus
Database: MSigDB 2026.2.Mm, Mammalian Phenotype Ontology
Description: any change in the urinary amount of any of a class of mediators with effects of vasodilation, vasoconstriction, and smooth muscle stimulation
Exact source: MP:0011562

Members (5):
Slc12a1, Ptgs1, Clcnkb, Nos2, Ptgs2
